# normal protein localization to chromatin at tRNA gene

Organism: Schizosaccharomyces pombe
Source: PomBase single-locus phenotype annotations

A cell phenotype observed in the vegetative growth phase of the life cycle in which the localization of a protein to chromatin at transfer RNA (tRNA) genes is normal (i.e. indistinguishable from wild type).

Genes whose perturbation gives this phenotype (2):
- clr4 (histone lysine H3-K9 methyltransferase (Suv39) Clr4): clr4delta (deletion, Chromatin immunoprecipitation experiment) PMID:21151114
- fft3 (protein Fft3): fft3delta (deletion, Other) PMID:25798942

Identifier: FYPO:0005087
Synonyms: normal protein localisation to chromatin at tRNA gene; normal protein localization to chromatin at tDNA; normal protein localization to chromatin at tRNA gene during vegetative growth
Parent terms: is a normal protein localization to chromatin during vegetative growth
